# GOBP_RNA_GUANINE_N7_METHYLATION

Organism: Mus musculus
Source: MSigDB 2026.2.Mm, GO biological process

RNA (guanine-N7)-methylation

Members (8):
Akt1, Rnmt, Wdr4, Bud23, Trmt112, Ramacl, Mettl1, Ramac

Exact source: GO:0036265
